PD230639
Homo sapiens, Probes & Drugs

Targets (4):
- AMPC: biochemical pActivity 4.3
- KMT2A (lysine methyltransferase 2A): biochemical pActivity 5.65
- MEN1 (menin 1): biochemical pActivity 5.65
- NPSR1 (neuropeptide S receptor 1): biochemical pActivity 5.0
